regulation of multicellular organism growth (GO:0040014)
Homo sapiens, miEAA, GO Annotations indirect mature

microRNAs (199):
hsa-miR-4731-3p, hsa-miR-4484, hsa-miR-335-3p, hsa-miR-150-5p, hsa-miR-302b-3p, hsa-miR-5696, hsa-miR-3120-3p, hsa-miR-106b-5p, hsa-miR-3620-3p, hsa-miR-4707-3p, hsa-miR-4691-3p, hsa-miR-4790-3p, hsa-miR-3646, hsa-miR-221-3p, hsa-miR-1226-5p, hsa-miR-4763-5p, hsa-miR-130b-5p, hsa-miR-15a-5p, hsa-miR-302a-3p, hsa-miR-520b-3p, hsa-miR-296-3p, hsa-miR-6502-3p, hsa-miR-28-3p, hsa-miR-670-3p, hsa-miR-1914-3p,
hsa-miR-6506-5p, hsa-miR-5589-5p, hsa-miR-106a-5p, hsa-miR-1180-5p, hsa-miR-520h, hsa-miR-125a-3p, hsa-miR-520e-3p, hsa-miR-512-3p, hsa-miR-302d-5p, hsa-miR-7151-5p, hsa-miR-664b-3p, hsa-miR-298, hsa-miR-500a-5p, hsa-miR-548f-3p, hsa-miR-6864-3p, hsa-let-7a-5p, hsa-miR-5011-5p, hsa-miR-130a-3p, hsa-miR-335-5p, hsa-miR-3908, hsa-miR-297, hsa-miR-373-3p, hsa-miR-532-3p, hsa-miR-106b-3p, hsa-miR-5089-5p,
hsa-miR-6738-5p, hsa-let-7g-3p, hsa-miR-520c-3p, hsa-miR-551b-5p, hsa-miR-6861-5p, hsa-miR-545-5p, hsa-miR-6818-3p, hsa-miR-328-3p, hsa-miR-372-3p, hsa-miR-8485, hsa-miR-6796-3p, hsa-miR-4311, hsa-miR-548a-3p, hsa-miR-4252, hsa-miR-4789-3p, hsa-miR-548az-3p, hsa-miR-423-3p, hsa-let-7a-2-3p, hsa-miR-23b-3p, hsa-miR-4698, hsa-miR-764, hsa-miR-6834-5p, hsa-miR-548ad-3p, hsa-miR-19b-3p, hsa-miR-101-3p,
hsa-miR-206, hsa-miR-16-5p, hsa-miR-28-5p, hsa-miR-6734-5p, hsa-miR-4786-5p, hsa-miR-4793-3p, hsa-miR-424-5p, hsa-miR-4639-3p, hsa-miR-583, hsa-miR-1234-3p, hsa-miR-6833-3p, hsa-miR-4502, hsa-miR-7111-3p, hsa-miR-6894-3p, hsa-miR-182-3p, hsa-miR-302b-5p, hsa-miR-4314, hsa-miR-519d-3p, hsa-miR-378a-3p, hsa-miR-3120-5p, hsa-miR-455-3p, hsa-let-7d-5p, hsa-miR-526b-5p, hsa-miR-93-5p, hsa-miR-4495,
hsa-miR-222-3p, hsa-miR-4709-3p, hsa-miR-4791, hsa-miR-1197, hsa-miR-484, hsa-miR-200c-3p, hsa-miR-4768-5p, hsa-miR-497-5p, hsa-miR-548ar-3p, hsa-miR-20a-5p, hsa-miR-3184-5p, hsa-miR-4753-3p, hsa-miR-527, hsa-miR-3934-5p, hsa-miR-429, hsa-miR-6504-3p, hsa-miR-5186, hsa-miR-579-3p, hsa-miR-302d-3p, hsa-miR-20b-5p, hsa-miR-6895-3p, hsa-miR-5582-3p, hsa-miR-7107-5p, hsa-miR-15b-5p, hsa-miR-548e-3p,
hsa-miR-197-5p, hsa-miR-1229-5p, hsa-miR-520g-3p, hsa-miR-197-3p, hsa-miR-196a-5p, hsa-miR-190a-3p, hsa-miR-3606-5p, hsa-miR-3924, hsa-miR-7114-3p, hsa-miR-522-3p, hsa-miR-223-3p, hsa-miR-944, hsa-miR-7703, hsa-miR-508-5p, hsa-miR-124-3p, hsa-miR-134-5p, hsa-miR-6776-5p, hsa-miR-3132, hsa-miR-603, hsa-miR-593-3p, hsa-miR-19a-3p, hsa-miR-141-3p, hsa-miR-4738-3p, hsa-miR-4731-5p, hsa-miR-377-3p,
hsa-miR-144-3p, hsa-miR-4457, hsa-miR-1238-3p, hsa-miR-526b-3p, hsa-miR-520a-3p, hsa-miR-5194, hsa-miR-195-5p, hsa-miR-8084, hsa-miR-1260b, hsa-miR-3662, hsa-miR-6838-5p, hsa-miR-6881-3p, hsa-miR-4801, hsa-miR-520d-3p, hsa-miR-3672, hsa-miR-518a-5p, hsa-miR-567, hsa-miR-8080, hsa-miR-6778-3p, hsa-miR-6873-3p, hsa-miR-186-3p, hsa-miR-7110-3p, hsa-miR-449b-3p, hsa-miR-6888-3p, hsa-miR-5589-3p,
hsa-miR-17-5p, hsa-miR-302c-3p, hsa-miR-5093, hsa-miR-93-3p, hsa-miR-200b-3p, hsa-miR-6817-3p, hsa-miR-224-3p, hsa-miR-18a-3p, hsa-miR-3201, hsa-miR-6073, hsa-miR-5584-5p, hsa-miR-302e, hsa-miR-1913, hsa-miR-4762-5p, hsa-miR-1229-3p, hsa-miR-1276, hsa-miR-424-3p, hsa-miR-324-3p, hsa-miR-6809-3p, hsa-miR-490-5p, hsa-miR-3688-3p, hsa-miR-423-5p, hsa-miR-619-5p, hsa-miR-6780a-3p
